Organism: Homo sapiens
Source: Rat Genome Database disease ontology annotations
Evidence codes: EXP inferred from experiment; IAGP association of genotype and phenotype; IDA direct assay; IEP expression pattern; IMP mutant phenotype; ISO sequence orthology

Genes annotated directly (254):
- ABCC6: IAGP from ClinVar
- ACVRL1: ISO PMID:15781474
- ADAMTS1: ISO PMID:16630594
- ADAMTS4: ISO PMID:16630594
- ADARB1: ISO PMID:16504947
- ADORA1: EXP from CTD PMID:23437309
- AGER: ISO PMID:22528836; ISO PMID:23288172
- AGT: ISO PMID:21934531
- AHR: treatment, ISO PMID:32913241
- AIFM1: ISO PMID:14526224; ISO PMID:15087715
- ANG: treatment, ISO PMID:30258350
- ANK1: ISO PMID:9202331
- ANK2: ISO PMID:9202331
- APOE: ISO PMID:19623195
- AQP4: treatment, ISO PMID:24773551; ISO PMID:28396190
- ATF2: ISO PMID:10077326; ISO PMID:9813301
- ATP5F1B (ATP synthase F1 subunit beta): ISO PMID:21950801
- AXIN2: treatment, ISO PMID:31650542
- BACE1: ISO PMID:15120577
- BAD (BCL2 associated agonist of cell death): EXP from CTD PMID:12629175
- BAX: treatment, ISO PMID:21167243
- BBC3: ISO PMID:12913114
- BCL2: ISO PMID:18083315; ISO PMID:26607632 | treatment, ISO PMID:16732092
- BCL2L2: ISO PMID:10724126 | treatment, IDA PMID:12571640
- BDNF: treatment, ISO PMID:33227709
- BEX3: ISO PMID:11124986
- BNIP3: ISO PMID:14972662
- C3: EXP from CTD PMID:23199288 | treatment, ISO PMID:22004711
- CAB39: ISO PMID:27798271
- CAMK2A: ISO PMID:12199152; ISO PMID:12951199
- CASP3 (caspase 3): ISO PMID:21712070
- CASP7: treatment, ISO PMID:25872160
- CASP8: ISO PMID:18096138 | treatment, ISO PMID:30148677
- CASP9: EXP from CTD PMID:11333366; ISO PMID:15246841; ISO PMID:21712070
- CAV1: ISO PMID:22007835 | treatment, ISO PMID:22007835
- CBL: treatment, ISO PMID:18773943
- CBS: ISO PMID:22212488 | treatment, ISO PMID:22212488
- CCL2: ISO PMID:7860708 | treatment, ISO PMID:21487414
- CCL20: treatment, ISO PMID:19428685
- CCNH (cyclin H): ISO PMID:10501206
- CCR6 (C-C motif chemokine receptor 6): ISO PMID:19428685
- CD40: severity, ISO PMID:15795333
- CD40LG: severity, ISO PMID:15795333
- CDK5: treatment, ISO PMID:28254431
- CDKN2A: ISO PMID:11438580
- CEBPA: ISO PMID:9795105
- CHKA: ISO PMID:16300643
- CLDN5: treatment, ISO PMID:28396190
- COQ7 (coenzyme Q7, hydroxylase): severity, ISO PMID:20170652
- CREB1: ISO PMID:10077326
- CREM: ISO PMID:12437578
- CSF3: treatment, IDA PMID:12624302
- CTLA4: IAGP from ClinVar PMID:27908448
- CXCL12: ISO PMID:24924806
- CYCS: EXP from CTD PMID:11333366
- DAXX: ISO PMID:18096138 | treatment, ISO PMID:17967739
- DBN1: ISO PMID:8583659
- DFFB: ISO PMID:11425895
- DLL4: ameliorates, ISO PMID:31927543 | disease progression, ISO PMID:30653356 | treatment, ISO PMID:30258350
- DUSP1: ISO PMID:22197701
- DUSP16: ISO PMID:23280045
- EED: ISO PMID:24007266
- EIF2S1: ISO PMID:10541873; ISO PMID:11520898
- ELANE: treatment, ISO PMID:19168036
- ELK1 (ETS transcription factor ELK1): treatment, ISO PMID:17091294
- ENTPD1: ISO PMID:9634555
- EP300: ISO PMID:22196858 | disease progression, ISO PMID:28230854
- EPO: treatment, IDA PMID:24702327; ISO PMID:22282883
- ERCC1: treatment, IEP PMID:19440222; IMP PMID:19440222
- ERCC6: ISO PMID:10437118
- ESR1: treatment, ISO PMID:24548484; ISO PMID:25098259
- ESR2: ISO PMID:23593292
- F11R: treatment, ISO PMID:22868201
- F12 (coagulation factor XII): ISO PMID:16533887 | treatment, IDA PMID:16533887
- FADD: ISO PMID:18096138
- FAS: ISO PMID:10972965; ISO PMID:18410517 | treatment, ISO PMID:18981705; ISO PMID:30301943
- FGFR1: ISO PMID:8858623
- FGFR2: treatment, ISO PMID:22432030
- FLT1: treatment, ISO PMID:17077813
- FMR1: ISO PMID:22817682
- FTO: ISO PMID:32426101; ISO PMID:34413770; ISO PMID:36479246
- G6PD: ISO PMID:22580330
- GAD1: disease progression, ISO PMID:20659561
- GAD2: disease progression, ISO PMID:20659561
- GAMT: ameliorates, ISO PMID:24004504
- GATM (glycine amidinotransferase): exacerbates, ISO PMID:24004504
- GCH1: treatment, ISO PMID:9920651
- GHSR (growth hormone secretagogue receptor): ISO PMID:17560544
- GJA1: ISO PMID:23328809 | treatment, ISO PMID:22812228
- GJB6: ISO PMID:21718970
- GLRX: ISO PMID:10329397
- GLUL (glutamate-ammonia ligase): ISO PMID:21371894 | treatment, ISO PMID:21272618; ISO PMID:25365917; ISO PMID:27664163
- GOT1: treatment, IDA PMID:24407245; ISO PMID:20145654; ISO PMID:21361730
- GP6: ameliorates, ISO PMID:34237320
- GPX3: treatment, IEP PMID:30098076
- GRIN2A: ISO PMID:23212166 | ameliorates, ISO PMID:30885791 | treatment, ISO PMID:12932824
- GRIN2B: ISO PMID:23212166 | ameliorates, ISO PMID:30885791
- GSR: treatment, ISO PMID:15525350
- H2AX: treatment, ISO PMID:20830300
- HAVCR2: treatment, ISO PMID:24771108
- HDAC5: disease progression, ISO PMID:28230854
- HIF1A: ISO PMID:20417628 | treatment, ISO PMID:30258350
- HMGB1: ISO PMID:23288172
- HNRNPA2B1 (heterogeneous nuclear ribonucleoprotein A2/B1): ISO PMID:20421594
- HNRNPAB: treatment, ISO PMID:22366221
- HRH2: ISO PMID:16181737
- HSF1: ISO PMID:26070787 | treatment, ISO PMID:23528677
- HSPA5: treatment, ISO PMID:25632565
- HSPA8: ISO PMID:9425004
- HSPB1: ISO PMID:10559386
- HTRA2: EXP from CTD PMID:15306124 | treatment, ISO PMID:19462455
- HTT: ISO PMID:12957494
- ICAM1: treatment, ISO PMID:22379785
- IFNB1: ameliorates, ISO PMID:12973019
- IGF1 (insulin like growth factor 1): severity, ISO PMID:25098324
- IKBKB: treatment, ISO PMID:24261295
- IL10: treatment, ISO PMID:24053818
- IL1B: ISO PMID:22284622; ISO PMID:23147509
- IL1RN: IDA PMID:20412072; ISO PMID:15837124
- ILK: EXP from CTD PMID:15472100
- IREB2: treatment, ISO PMID:37839303
- ITGAM: ISO PMID:19563786; ISO PMID:30123113 | treatment, ISO PMID:22082476; ISO PMID:23844255; ISO PMID:32407868; 3 more
- ITGB3 (integrin subunit beta 3): ISO PMID:18638458
- ITPR1: ISO PMID:7500836
- JAK1: ISO PMID:10756075
- JAK2: ISO PMID:23764464
- JUND: treatment, ISO PMID:9037518
- KCNJ10 (potassium inwardly rectifying channel subfamily J member 10): ISO PMID:20833221
- KCNK2: ISO PMID:25062759 | severity, ISO PMID:15175651 | treatment, ISO PMID:24154701
- KDM1A (lysine demethylase 1A): ISO PMID:20542065
- KEAP1: ISO PMID:21075092
- KMT2A: treatment, ISO PMID:34694864
- LCN2: ISO PMID:24916903; ISO PMID:29122651
- LMNA: ISO PMID:17683050
- LPAR1: treatment, ISO PMID:17173873
- LTBP1: treatment, ISO PMID:11720783
- LTC4S: IAGP PMID:19280718; IAGP PMID:20456754
- MADD: ISO PMID:12625816
- MAP2K4: ISO PMID:9195981
- MAP3K5: ISO PMID:23137546
- MAP3K7: ameliorates, ISO PMID:32078472; ISO PMID:32349637; ISO PMID:32382778; 1 more
- MAP4K1: treatment, ISO PMID:18382279; ISO PMID:18498770
- MBD1: ISO PMID:12421618
- MBD2: ISO PMID:12421618
- MBD3: ISO PMID:12421618
- MBP: ISO PMID:11460777
- MCFD2: ISO PMID:17610559
- MDM2: treatment, ISO PMID:24334056
- MECP2: ISO PMID:12421618
- MFF: treatment, ISO PMID:26116440
- MFN2: ISO PMID:25147362
- MIR126: exacerbates, ISO PMID:28101763
- MIR155 (microRNA 155): treatment, ISO PMID:33081480
- MIR223: ISO PMID:31237865
- MIR375: ISO PMID:33519668
- MMP2: ISO PMID:11592852 | treatment, ISO PMID:24828425
- MMP9 (matrix metallopeptidase 9): ISO PMID:11592852; ISO PMID:16197500 | treatment, ISO PMID:23046750; ISO PMID:24773551
- MRTFA: disease progression, ISO PMID:28230854
- MT1A: ISO PMID:10884303
- MT1F: ISO PMID:10884303
- MT2A: ISO PMID:10884303
- MT3: ISO PMID:10069533
- MTOR: treatment, ISO PMID:30712471
- MYB: ISO PMID:24828495
- NAMPT (nicotinamide phosphoribosyltransferase): treatment, IDA PMID:25603815; ISO PMID:28528966
- NDRG2: EXP from CTD PMID:23451161
- NDRG4: ISO PMID:21636852
- NEFH: ISO PMID:8726968
- NEFL: ISO PMID:8726968
- NEFM: ISO PMID:8726968
- NF1: ISO PMID:8820972
- NFKB1: ISO PMID:9158652
- NGB: ISO PMID:12621155; ISO PMID:16647691 | treatment, ISO PMID:12621155; ISO PMID:23342777
- NGFR: ISO PMID:11124986
- NOD2: ISO PMID:20863826
- NONO: ISO PMID:29426953
- NOS1 (nitric oxide synthase 1): ISO PMID:23806217; ISO PMID:26607632
- NOS3: ISO PMID:29298658 | treatment, ISO PMID:28944915; ISO PMID:29312485
- NOTCH1: treatment, ISO PMID:30258350
- NOTCH3: IAGP from ClinVar PMID:25741868
- NOX1: ameliorates, ISO PMID:25617620
- NQO1: ISO PMID:28169530; ISO PMID:28552673 | treatment, ISO PMID:29017857
- NRG1: ameliorates, IDA PMID:30206770 | treatment, IMP PMID:31560696
- NRP1: ISO PMID:33675584
- NRXN1: ISO PMID:12437578
- NTRK2: treatment, ISO PMID:33227709
- OCLN: treatment, ISO PMID:28396190
- OGG1: ISO PMID:14600440
- OPA1: ISO PMID:22345048 | treatment, ISO PMID:24633199
- OPTN: ISO PMID:24235151
- PARL: severity, ISO PMID:23921894
- PARP1: ISO PMID:19840223 | treatment, ISO PMID:19840223
- PAWR: ISO PMID:11323519; ISO PMID:14705148
- PAX6 (paired box 6): ISO PMID:24114637
- PCNA: ISO PMID:9757027
- PDE4D: ISO PMID:22860212; ISO PMID:33519668
- PDYN: ISO PMID:8914861
- PECAM1: ISO PMID:22382321
- PLAT: ISO PMID:15882815
- PLAU: ISO PMID:19952306; ISO PMID:21375013
- PLXND1 (plexin D1): ameliorates, ISO PMID:30653356
- PPARG: ISO PMID:18378216; ISO PMID:18973594; ISO PMID:19221220
- PPP1R15A: ISO PMID:15255948
- PPP1R9A: treatment, ISO PMID:21278085
- PPP2R5E (protein phosphatase 2 regulatory subunit B'epsilon): treatment, ISO PMID:30712471
- PRKN: ISO PMID:12415119
- PTAFR: ISO PMID:17268849 | treatment, ISO PMID:8158141
- PTEN: ISO PMID:12414116
- PTGER2: ISO PMID:16437207
- PTGER4: ISO PMID:16437207
- PTGIS: treatment, ISO PMID:27834752
- PTN: ISO PMID:9570800
- PTPN13: ISO PMID:18096138
- PTPN5: ISO PMID:24198371 | severity, ISO PMID:24198371 | treatment, ISO PMID:24198371
- RACK1 (receptor for activated C kinase 1): ISO PMID:24007266
- ROBO1: ISO PMID:26764532; ISO PMID:27686659 | disease progression, ISO PMID:23473743
- ROBO2: ISO PMID:27686659
- ROBO4: ISO PMID:26764532
- RPS6: ISO PMID:26556340
- SEMA3E: disease progression, ISO PMID:30653356
- SERPINE1: treatment, ISO PMID:26851971
- SERPINF1: treatment, IMP PMID:18624913
- SGK1: ISO PMID:15046873
- SHH: ISO PMID:26607632
- SIN3A: ISO PMID:24063527
- SIRT6: ISO PMID:23899523
- SLC12A2: ISO PMID:27798271
- SLC17A6: ISO PMID:23458738
- SLC17A7: ISO PMID:23458738
- SLC17A8: ISO PMID:23458738
- SLIT2: ISO PMID:26764532; ISO PMID:27686659
- SMPD3: ISO PMID:24007266
- SOCS1: treatment, ISO PMID:33081480
- SOD1: EXP from CTD PMID:12629175 | treatment, IDA PMID:21531066; IMP PMID:17110031
- SOD2: EXP from CTD PMID:11333366 | treatment, ISO PMID:30716316
- SOX2: ISO PMID:26607632
- STAT3: ISO PMID:23764464 | exacerbates, ISO PMID:23884942
- TERT: treatment, ISO PMID:21914402
- TFPI: treatment, IDA PMID:18067952
- TIA1: ISO PMID:16055272
- TIAL1: ISO PMID:10700014
- TLR2 (toll like receptor 2): onset, ISO PMID:31056875 | treatment, ISO PMID:22800826
- TLR4: treatment, ISO PMID:22800826
- TNF: ISO PMID:11412877 | treatment, ISO PMID:24053818
- TNFRSF1A: ISO PMID:11412877 | treatment, ISO PMID:21868309
- TRPC6: ISO PMID:23043486 | treatment, ISO PMID:20811149; ISO PMID:23435869
- TRPM2: ISO PMID:16777714
- TRPV3: ISO PMID:22284622
- UCP2: treatment, ISO PMID:19772611
- VWF: treatment, ISO PMID:22771326
- WNK1: ISO PMID:27798271
- WNK2: ISO PMID:27798271
- WNK4: ISO PMID:27798271
- XRCC1: treatment, ISO PMID:19840223

Disease: transient cerebral ischemia
A brain ischemia that is characterized by ischemia of brief duration and without resultant tissue death.
Identifier: DOID:224
Synonyms: anterior circulation transient ischemic attack; Brain Stem Ischemia, Transient; Brain Stem Transient Ischemic Attack; Brainstem Transient Ischemic Attack; Brain TIA; Carotid Circulation Transient Ischemic Attack
Parent terms: is a brain ischemia; is a Reperfusion Injury
